glyceraldehyde-3-phosphate biosynthetic process
Dictyostelium discoideum, Gene Ontology annotations

The chemical reactions and pathways resulting in the formation of glyceraldehyde-3-phosphate, an important intermediate in glycolysis.

Identifier: GO:0046166
Synonyms: glyceraldehyde 3-phosphate biosynthesis; glyceraldehyde 3-phosphate biosynthetic process; glyceraldehyde-3-phosphate anabolism; glyceraldehyde-3-phosphate biosynthesis; glyceraldehyde-3-phosphate formation; glyceraldehyde-3-phosphate synthesis
Parent terms: is a glyceraldehyde-3-phosphate metabolic process; is a aldehyde biosynthetic process; is a organophosphate biosynthetic process; is a carbohydrate derivative biosynthetic process
Aspect: biological process
Evidence codes: IBA biological aspect of ancestor

Genes annotated directly (1):
- tpiA (triose phosphate isomerase): involved in, IBA
